microRNA set: membrane microdomain (GO:0098857)
Species: Homo sapiens
Database: miEAA, GO Annotations indirect mature

microRNAs (42):
- hsa-miR-32-5p
- hsa-miR-606
- hsa-miR-4537
- hsa-miR-4309
- hsa-miR-4279
- hsa-miR-497-5p
- hsa-miR-4748
- hsa-miR-451b
- hsa-miR-7151-3p
- hsa-miR-92a-3p
- hsa-miR-548g-5p
- hsa-miR-21-5p
- hsa-miR-6849-3p
- hsa-miR-8485
- hsa-miR-16-5p
- hsa-miR-670-3p
- hsa-miR-4438
- hsa-miR-6746-3p
- hsa-miR-15b-5p
- hsa-miR-27a-3p
- hsa-miR-140-3p
- hsa-miR-1238-3p
- hsa-miR-424-5p
- hsa-miR-6838-5p
- hsa-miR-548x-5p
- hsa-miR-873-5p
- hsa-miR-124-3p
- hsa-miR-103a-3p
- hsa-miR-92b-3p
- hsa-miR-15a-5p
- hsa-miR-548p
- hsa-miR-548aj-5p
- hsa-miR-3914
- hsa-miR-3198
- hsa-miR-548f-5p
- hsa-miR-195-5p
- hsa-miR-377-3p
- hsa-miR-548c-3p
- hsa-miR-4464
- hsa-miR-3152-3p
- hsa-miR-4653-3p
- hsa-miR-1276
